Organism: Danio rerio
Source: Gene Ontology annotations
Aspect: biological process
Evidence codes: IDA direct assay; IEA electronic annotation

Genes annotated directly (3):
- cyp2k16 (cytochrome P450, family 2, subfamily K, polypeptide16): involved in, IEA
- cyp2k22 (cytochrome P450, family 2, subfamily K, polypeptide 22): involved in, IEA
- cyp2k6 (cytochrome P450, family 2, subfamily K, polypeptide 6): acts upstream of or within, IDA PMID:15907766 | involved in, IEA

GO term: aflatoxin metabolic process
The chemical reactions and pathways involving aflatoxin, a fungal metabolite found as a contaminant in moldy grains that induces liver cancer. Aflatoxin induces a G to T transversion at codon 249 of p53, leading to its inactivation. Aflatoxin is converted to a chemical carcinogen by P450.
Identifier: GO:0046222
Synonyms: aflatoxin metabolism
Parent terms: is a mycotoxin metabolic process
